negative regulation of transcription by RNA polymerase III
Dictyostelium discoideum, Gene Ontology annotations

Any process that stops, prevents, or reduces the frequency, rate or extent of transcription mediated by RNA polymerase III.

Identifier: GO:0016480
Synonyms: down regulation of transcription from RNA polymerase III promoter; down-regulation of transcription from RNA polymerase III promoter; downregulation of transcription from RNA polymerase III promoter; negative regulation of transcription from Pol III promoter; negative regulation of transcription from RNA polymerase III promoter
Parent terms: is a regulation of transcription by RNA polymerase III; is a negative regulation of DNA-templated transcription
Regulates: negatively regulates transcription by RNA polymerase III
Aspect: biological process
Evidence codes: IBA biological aspect of ancestor; IEA electronic annotation; ISS sequence or structural similarity

Genes annotated directly (1):
- maf1 (repressor of RNA polymerase III transcription): acts upstream of or within, ISS | involved in, IEA; ISS; IBA
